ZBTB26 (zinc finger and BTB domain containing 26)
Homo sapiens, ChEA3, Enrichr query co-occurrence library

Content: the 300 genes that most often appear with the factor in gene lists submitted for enrichment analysis

Co-occurring genes (299):
NCOA3, LCOR, EGR1, PDPK1, CTDSP2, RC3H2, RFX3, ZBTB6, PHIP, ZNF292, KLHL24, CHD6, TTC14, G2E3, ZKSCAN8, BHLHE40, PHC3, COLEC11, NFAT5, DMTF1, ARL5B, FZD9, ZFP62, KLF12, PGAP1,
ZBTB41, QSER1, HOOK3, SENP7, SHPRH, ARRDC3, SERPINB8, FUBP1, ATRX, PIGU, UBN2, NR1D2, CREBRF, LRIG1, SCAI, INSL6, CHD9, HOOK1, SKIL, PTP4A3, XPO1, DDR2, NABP1, HLTF, ZBTB10,
TIA1, BBX, SMARCAD1, TAOK1, CCNG2, HOOK2, TNRC6B, UBXN7, MDM4, EPM2AIP1, MBTD1, HHAT, PBX1, CTDSPL2, LUC7L3, LNPEP, PXDN, ARHGAP5, POLR1G, CELSR1, DZIP3, VPS13A, GDNF, PTBP2, MTF2,
ARID5B, TET2, CLOCK, FEM1C, BRWD3, OSBPL8, LCORL, SP4, ZMYM2, CCNT2, TMEM106B, PIK3C2A, CBX5, EEA1, DDIT4, PTPN18, XRN1, ZBTB44, RNF141, MELTF, MIER3, NBEAL1, STRBP, SOX4, N4BP2,
CREB1, MAP3K2, ZKSCAN1, PCMTD1, ZNF260, EFNA2, NCOA2, STAG2, REV3L, HECA, TOP2B, PHF6, CPEB4, PANK3, SOCS6, ABCA1, TGFBR1, ZDHHC21, CDKN1B, JMY, NIPBL, ETNK1, PKN1, SLC4A7, HYCC2,
TXNIP, SESN3, MED13, ZEB2, BAZ2B, SLC25A36, BCLAF1, ALCAM, RO60, MBNL1, SMC4, KDM3A, AFF4, GNPDA1, ROCK2, ARID2, TCF7L2, CDKN2AIP, NUFIP2, IL6ST, RBM26, SAMD9L, ZBTB38, RFX7, LYSMD3,
NRIP1, MIB1, BTAF1, MLLT3, SMG1, RORA, CHIC1, AURKB, RICTOR, KDM7A, PCDHB16, ZFC3H1, ITGB8, CDKN1A, RALGPS2, HNRNPU, MYSM1, TRAF3, MIER1, ARRDC4, ARID4A, DMXL1, BBS10, RGS2, TRPM7,
TRIM2, DPY19L4, MARCKS, TSC22D1, LMBRD2, CHML, ZRANB2, LRP6, DUSP6, TUG1, GXYLT1, SLC5A3, ZDBF2, EEIG2, IFT80, ZNF462, TCF12, REL, TFRC, UHMK1, SP3, ZFP37, NLRP6, MPHOSPH9, CREBZF,
CHORDC1, PCMTD2, ZNF148, FNBP1L, ZNF638, CADPS2, SRCAP, LRRC58, ROCK1, SGK3, POLR1B, SLC7A11, PNISR, INTS2, SETBP1, MGAM, VSIG2, MBD1, FAM199X, PAPOLG, MAP3K1, IDI1, SREK1, MAP1B, IVNS1ABP,
ADNP, RASA2, ATP7A, MSI2, TRIB2, ARID4B, FNDC3A, AKAP11, IKZF2, SLC40A1, ZMYM1, BRCA2, CITED2, TET1, GABPA, TEAD1, LATS1, ID2, KAT6B, EDEM3, INO80D, PSD3, VPS13C, THOC2, ATP11C,
GTF2A1, HIF1A, ZHX1, SLC38A2, METAP2, FAM135A, PIK3CA, NFIA, ID3, MINDY2, ZFX, THAP2, ZSWIM6, ZFYVE16, ZBTB20, ESCO1, FANCA, BMPR2, YOD1, EPRS1, SASS6, SRSF10, KRIT1, UBA6, CNOT6L,
IRS2, ZBTB33, KLHL28, PUM2, LPP, CEP97, SOS1, ENPP4, BTG2, ZZZ3, SMC2, PHF20L1, TRIB1, KANSL1L, ZBTB34, PDE7A, DHX8, FAM76B, RANBP2, FRS2, CCDC88A, SNX13, TXNDC16, DUSP12
